Organism: Homo sapiens
Source: Harmonizome dataset Roadmap Epigenomics Histone Modification Site Profiles
Set type: histone modification site profile
Association: gene-histone modification site profile associations by modification of histone near gene in cell or tissue
Measurement: histone DNA-binding by ChIP-seq

Genes (262):
ACAD11, ACOT11, ADCY6, AHSA1, ALG5, ANAPC1, ANGPTL8, ANKZF1, ANP32A, ANP32A-IT1, ARF4, ATG16L1, ATG9A, ATP5F1C, AURKAP1, BEND7, BRD4, C6orf163, C6orf62, CAMTA2, CATSPER2, CCDC125, CCDC186, CDAN1, CDHR2,
CEP76, CFAP298, CFAP44, CIAO1, CMAS, COG1, CSNK1G2-AS1, CTDP1, DCUN1D3, DDX28, DHX32, DNAJB7, DND1, DSTNP2, EAF1, EDEM3, EIF3A, EIF3I, EIF4A1, ELMO3, ELOB, EMC8, FAM174C, FASTKD5, FBXO11,
FBXO22-AS1, FBXW4, FBXW7, FDPS, FLOT2, G3BP2, GABPB1, GABPB1-IT1, GAK, GALNT4, GGPS1, GLB1, GMPPB, GP9, GPBP1, GPR146, GPR21, GTF2E2, GUCD1, HIGD1A, HMGN2P46, HNRNPK, HOOK3, HOXA9, HUS1B,
IGFLR1, INVS, IRF2, ITGAE, ITGB1, IVNS1ABP, KAT14, KDM5B, KLF10, KMT2E, LCOR, LINC01148, LOC100129617, LOC100130705, LOC100289495, LOC100506548, LOC100507346, LOC728024, LOC91450, MAMDC4, MAN2A1, MAP2K6, MCM9, MDP1, MED8,
METTL6, MIR103B2, MIR107, MIR1231, MIR1301, MIR1322, MIR142, MIR1827, MIR185, MIR186, MIR200A, MIR2110, MIR2116, MIR22, MIR221, MIR2467, MIR26A2, MIR302B, MIR302C, MIR30C1, MIR3127, MIR3128, MIR3158-1, MIR3158-2, MIR3192,
MIR339, MIR3661, MIR374C, MIR3941, MIR4469, MIR4499, MIR4511, MIR4517, MIR4647, MIR4653, MIR4668, MIR4681, MIR4685, MIR4721, MIR4730, MIR4758, MIR4775, MIR487A, MIR519D, MIR567, MIR664A, MIR769, MIR877, MIRLET7A1, MIRLET7D,
MIRLET7F1, MTNAP1, MTVR2, MYO1G, NAP1L5, PCDHGA11, PCDHGB6, PDCD6IP, PFKFB3, PGBD3, PPM1G, PPP2CA, PPP2CB, PSMC3IP, PTPRA, PWAR5, PWARSN, QRICH1, RAB5C, RANBP9, RNF113B, RNF170, ROCK1P1, RSPH6A, RUFY2,
RUNDC1, SAFB, SAFB2, SBDS, SCAF11, SCARNA5, SDR39U1, SF3B4, SFSWAP, SFT2D1, SLC30A1, SLC67A1-AS, SLMAP, SMYD3, SNORA12, SNORA33, SNORA36B, SNORA55, SNORA58, SNORA62, SNORA70G, SNORA71B, SNORA72, SNORA74A, SNORA74B,
SNORA8, SNORD100, SNORD103C, SNORD105B, SNORD107, SNORD116-10, SNORD117, SNORD119, SNORD126, SNORD138, SNORD15B, SNORD18C, SNORD28, SNORD29, SNORD30, SNORD32A, SNORD42A, SNORD47, SNORD4B, SNORD5, SNORD51, SNORD58C, SNORD73A, SNORD80, SNORD81,
SNORD83B, SNRPD3, SOD2, SP3, SRY, STRN3, SUCLG2, SUGP1, SZT2, TAS2R4, TBCC, TGM1, TMEM175, TMEM234, TMPPE, TRANK1, TTC32, TXNRD3, TYMP, UBOX5, USO1, VEZF1, VIPAS39, WDR83OS, YBX3,
YPEL3, ZBED10P, ZBTB38, ZFP28, ZFP41, ZHX1-C8orf76, ZMAT2, ZNF137P, ZNF460, ZNF713, ZNF875, ZSCAN29

Set: H3K36me3_Colonic Mucosa
